Buchnera aphidicola (Acyrthosiphon pisum): curated Gene Ontology annotations
Source: UniProt-GOA
Evidence codes: IDA direct assay

symbiont-mediated perturbation of host heat acclimation (biological process, GO:0033638)
- ibpA (SHSP domain-containing protein): involved in, IDA PMID:17425405
